Organism: Caenorhabditis elegans
Source: Alliance of Genome Resources curated wild-type expression
Further genes annotated only to more specific terms: 2122

Genes expressed here (14):
- aha-1 (Aryl hydrocarbon receptor nuclear translocator homolog): (L4 larva Ce, in situ reporter) PMID:22901814
- ama-1 (DNA-directed RNA polymerase II subunit RPB1): (L4 larva Ce, in situ reporter) PMID:22901814
- C29A12.1 (uncharacterized protein): (L1 larva Ce, in situ reporter) PMID:22901814
- ceh-16 (Homeobox protein engrailed-like ceh-16): (L2 larva Ce, in situ reporter) PMID:22901814
- daf-12 (Nuclear hormone receptor HR3;Nuclear hormone receptor family member daf-12): (L2 larva Ce, in situ reporter) PMID:22901814
- egl-27 (Egg-laying defective protein 27;GATA-type domain-containing protein): (L3 larva Ce, in situ reporter) PMID:22901814
- eor-1 (C2H2-type domain-containing protein;Zinc finger protein): (L3 larva Ce, in situ reporter) PMID:22901814
- K09A11.1 (BED-type domain-containing protein): (adult Ce, in situ reporter) PMID:22901814
- lsy-2 (Zinc finger protein lsy-2): (L3 larva Ce, in situ reporter) PMID:22901814
- mml-1 (BHLH domain-containing protein;Protein WBSCR14 homolog): (L2 larva Ce, in situ reporter) PMID:22901814
- npp-11 (Nsp1_C domain-containing protein): (adult hermaphrodite Ce, in situ reporter) PMID:22901814
- rcat-1 (C2H2-type domain-containing protein): (adult Ce, in situ reporter) PMID:22901814
- saeg-2 (Suppressor of activated egl-4 protein 2): (adult hermaphrodite Ce, in situ reporter) PMID:22901814
- tmem-135 (Transmembrane protein 135 homolog): (Nematoda Life Stage, in situ reporter) PMID:21151927

Structure: epithelial system
lies within the body wall, in close relation to nervous system and excretory system.
Identifier: WBbt:0005730
Parent terms: is a Organ system
Child terms with annotated genes: epithelial cell (1243); hypodermis (1816); cuticle (29); basal lamina (8)
